Gene list: Fetal Development-L2-Cerebellum-Granule Neurons
Species: Homo sapiens
Database: Enrichr library Azimuth 2023
Set type: marker genes of a cell type
Resource: https://azimuth.hubmapconsortium.org/

Genes (9):
GRIK2, NRXN1, ROBO2, CNTN5, KCND2, RELN, NELL2, NRG1, SYT1
